Organism: Mus musculus
Source: Alliance of Genome Resources curated wild-type expression
Aspect: anatomical structure

Genes expressed here (339):
- Aard: (TS28, knock-in reporter) PMID:24194600
- Abca8b: (TS28, knock-in reporter) PMID:24194600
- Abi3bp: (TS28, knock-in reporter) PMID:24194600
- Ackr4: (TS28, knock-in reporter)
- Acsl5: (TS28, knock-in reporter) PMID:24194600
- Actg1: (TS28, knock-in reporter) PMID:24194600
- Acvr1: (TS28, knock-in reporter) PMID:24194600
- Adamts15: (TS28, knock-in reporter) PMID:24194600
- Adamts4: (TS28, knock-in reporter)
- Adamts9: (TS28, knock-in reporter) PMID:24194600
- Adcy3: (TS28, knock-in reporter)
- Adcy6 (adenylate cyclase 6): (TS28, knock-in reporter) PMID:24194600
- Adissp: (TS28, knock-in reporter) PMID:24194600
- Adra2a: (TS28, knock-in reporter) PMID:24194600
- Afap1l2: (TS28, knock-in reporter) PMID:24194600
- Ang: (TS28, knock-in reporter) PMID:24194600
- Ankfy1: (TS28, knock-in reporter) PMID:24194600
- Antkmt: (TS28, knock-in reporter) PMID:24194600
- Ap4e1: (TS28, knock-in reporter) PMID:24194600
- Apbb2: (TS28, knock-in reporter) PMID:24194600
- Aplnr: (TS28, knock-in reporter) PMID:24194600
- Ar: (TS27, RT-PCR) PMID:16945680; (TS27, immunohistochemistry) PMID:16945680
- Arap1: (TS28, knock-in reporter) PMID:24194600
- Arhgap19: (TS28, knock-in reporter) PMID:24194600
- Arhgef12: (TS28, knock-in reporter) PMID:24194600
- Arhgef15: (TS28, knock-in reporter) PMID:24194600
- Arih2: (TS28, knock-in reporter) PMID:24194600
- Atf2: (TS28, knock-in reporter) PMID:24194600
- Atf3: (TS27, RT-PCR) PMID:16569931
- Atf6b (activating transcription factor 6 beta): (TS28, knock-in reporter) PMID:24194600
- Atg9b: (TS28, knock-in reporter) PMID:24194600
- Atp13a2 (ATPase type 13A2): (TS28, knock-in reporter) PMID:24194600
- Atp2b1: (TS28, knock-in reporter) PMID:24194600
- Atp6v0a4: (TS28, knock-in reporter) PMID:24194600
- Atrn: (TS28, knock-in reporter) PMID:24194600
- Atrx: (TS28, immunohistochemistry) PMID:21672208
- Axl: (TS28, knock-in reporter)
- B3galt2: (TS28, knock-in reporter)
- Bacc1: (TS28, knock-in reporter) PMID:24194600
- Baiap2 (brain-specific angiogenesis inhibitor 1-associated protein 2): (TS28, knock-in reporter) PMID:24194600
- Bambi (BMP and activin membrane-bound inhibitor): (TS28, knock-in reporter) PMID:24194600
- Bbox1: (TS28, knock-in reporter) PMID:24194600
- Bmi1: (TS28, knock-in reporter) PMID:24194600
- Bmp7: (TS25, knock-in reporter) PMID:19159697
- Btbd3: (TS28, knock-in reporter) PMID:24194600
- C9orf72: (TS28, knock-in reporter) PMID:24194600
- Cacnb2: (TS28, knock-in reporter) PMID:24194600
- Calcb: (TS28, knock-in reporter) PMID:24194600
- Calhm2: (TS28, knock-in reporter) PMID:24194600
- Camta2: (TS28, knock-in reporter) PMID:24194600
- Capn5: (TS28, knock-in reporter)
- Casc3: (TS28, knock-in reporter) PMID:24194600
- Casp12: (TS28, knock-in reporter)
- Castor1: (TS28, knock-in reporter) PMID:24194600
- Cavin3: (TS28, knock-in reporter) PMID:24194600
- Ccdc88c: (TS28, knock-in reporter) PMID:24194600
- Ccdc92: (TS28, knock-in reporter) PMID:24194600
- Ccl9: (TS28, knock-in reporter) PMID:24194600
- Cd248: (TS28, knock-in reporter) PMID:24194600
- Cdc50b: (TS28, knock-in reporter) PMID:24194600
- Cdk6: (TS28, knock-in reporter) PMID:24194600
- Cdk9: (TS28, knock-in reporter) PMID:24194600
- Cdkn1a: (TS28, knock-in reporter) PMID:24194600
- Cep83: (TS28, knock-in reporter) PMID:24194600
- Cfap68: (TS28, knock-in reporter) PMID:24194600
- Ch25h: (TS28, knock-in reporter) PMID:24194600
- Chdh: (TS28, knock-in reporter) PMID:24194600
- Chrac1: (TS28, knock-in reporter) PMID:24194600
- Cilk1 (ciliogenesis associated kinase 1): (TS28, knock-in reporter) PMID:24194600
- Ckb (creatine kinase, brain): (TS28, knock-in reporter) PMID:24194600
- Clspn: (TS28, knock-in reporter) PMID:24194600
- Cnr1: (TS28, knock-in reporter) PMID:24194600
- Col6a2: (TS28, knock-in reporter) PMID:24194600
- Col8a1: (TS28, knock-in reporter) PMID:24194600
- Cops7a: (TS28, knock-in reporter) PMID:24194600
- Coro1a: (TS28, knock-in reporter) PMID:24194600
- Cox15: (TS28, knock-in reporter) PMID:24194600
- Cpt1c: (TS28, knock-in reporter) PMID:24194600
- Crbn: (TS28, knock-in reporter) PMID:24194600
- Ctdspl: (TS28, knock-in reporter) PMID:24194600
- Cul4a: (TS28, knock-in reporter) PMID:24194600
- Cul5 (cullin 5): (TS28, knock-in reporter) PMID:24194600
- Cxcl12: (TS28, knock-in reporter) PMID:24194600
- Cxcl3: (TS28, knock-in reporter) PMID:24194600
- Cyren: (TS28, knock-in reporter) PMID:24194600
- D1Pas1: (TS28, knock-in reporter) PMID:24194600
- Dbn1: (TS28, knock-in reporter) PMID:24194600
- Dct: (TS28, knock-in reporter) PMID:24194600
- Dctn2: (TS28, knock-in reporter) PMID:24194600
- Ddit3: (TS28, knock-in reporter) PMID:24194600
- Ddrgk1: (TS28, knock-in reporter) PMID:24194600
- Dennd2c: (TS28, knock-in reporter) PMID:24194600
- Dlg5: (TS28, knock-in reporter) PMID:24194600
- Dmp1: (TS28, knock-in reporter) PMID:24194600
- Dnase1l2: (TS28, knock-in reporter) PMID:24194600
- Dnm1 (dynamin 1): (TS28, knock-in reporter) PMID:24194600
- Dpm3: (TS28, knock-in reporter) PMID:24194600
- Dram1: (TS28, knock-in reporter) PMID:24194600
- Dram2: (TS28, knock-in reporter) PMID:24194600
- Eci2: (TS28, knock-in reporter) PMID:24194600
- Ecscr: (TS28, knock-in reporter) PMID:24194600
- Efemp1: (TS28, knock-in reporter) PMID:24194600
- Efemp2 (epidermal growth factor-containing fibulin-like extracellular matrix protein 2): (TS28, knock-in reporter)
- Egfl8 (EGF-like domain 8): (TS28, knock-in reporter) PMID:24194600
- Epn3: (TS28, knock-in reporter) PMID:24194600
- Eps8l1: (TS28, knock-in reporter) PMID:24194600
- Erf: (TS28, knock-in reporter) PMID:24194600
- Evi2b: (TS28, knock-in reporter) PMID:24194600
- F13a1: (TS28, knock-in reporter) PMID:24194600
- Fam20a: (TS28, knock-in reporter) PMID:24194600
- Fam20c: (TS28, knock-in reporter) PMID:24194600
- Fbxl22 (F-box and leucine-rich repeat protein 22): (TS28, knock-in reporter) PMID:24194600
- Fjx1: (TS28, knock-in reporter) PMID:24194600
- Fkbp5: (TS28, knock-in reporter) PMID:24194600
- Fkbpl: (TS28, knock-in reporter) PMID:24194600
- Flii: (TS28, knock-in reporter) PMID:24194600
- Fndc3b: (TS28, knock-in reporter) PMID:24194600
- Fnta: (TS28, knock-in reporter) PMID:24194600
- Fosb: (TS28, knock-in reporter) PMID:24194600
- Foxn1: (TS28, knock-in reporter) PMID:24194600
- Fscn1: (TS28, knock-in reporter) PMID:24194600
- Fth1: (TS28, knock-in reporter) PMID:24194600
- Fzd2: (TS28, knock-in reporter) PMID:24194600
- Fzd4: (TS28, knock-in reporter) PMID:24194600
- Fzd5: (TS28, knock-in reporter) PMID:24194600
- Fzd6: (TS28, knock-in reporter)
- Gabbr1: (TS28, knock-in reporter)
- Gdf10: (TS28, knock-in reporter) PMID:24194600
- Gjb3: (TS28, knock-in reporter) PMID:24194600
- Gjb4 (gap junction protein, beta 4): (TS28, knock-in reporter) PMID:24194600
- Gjc1: (TS28, knock-in reporter) PMID:24194600
- Gnpda2: (TS28, knock-in reporter) PMID:24194600
- Golga7: (TS28, knock-in reporter) PMID:24194600
- Gpld1 (glycosylphosphatidylinositol specific phospholipase D1): (TS28, knock-in reporter) PMID:24194600
- Gpr20: (TS28, knock-in reporter) PMID:24194600
- Gpr63: (TS28, knock-in reporter) PMID:24194600
- Gprc5b: (TS28, knock-in reporter) PMID:24194600
- Gpsm1: (TS28, knock-in reporter) PMID:24194600
- Gpt: (TS28, knock-in reporter) PMID:24194600
- Gpx1: (TS28, knock-in reporter) PMID:24194600
- Grik5: (TS28, knock-in reporter)
- Grk5: (TS28, knock-in reporter) PMID:24194600
- Hacl1: (TS28, knock-in reporter) PMID:24194600
- Hddc3: (TS28, knock-in reporter) PMID:24194600
- Herpud2: (TS28, knock-in reporter) PMID:24194600
- Ifng: (TS28, knock-in reporter) PMID:24194600
- Ikzf5: (TS28, knock-in reporter) PMID:24194600
- Il1r2 (interleukin 1 receptor, type II): (TS28, knock-in reporter) PMID:24194600
- Il20rb: (TS28, knock-in reporter) PMID:24194600
- Il33: (TS28, knock-in reporter) PMID:24194600
- Il6ra: (TS28, knock-in reporter) PMID:24194600
- Inf2: (TS28, knock-in reporter) PMID:24194600
- Inpp5e: (TS28, knock-in reporter) PMID:24194600
- Ippk: (TS28, knock-in reporter) PMID:24194600
- Itsn2: (TS28, knock-in reporter) PMID:24194600
- Jazf1: (TS28, knock-in reporter) PMID:24194600
- Kcna1: (TS28, knock-in reporter) PMID:24194600
- Kif2c: (TS28, knock-in reporter) PMID:24194600
- Kiss1r: (TS28, knock-in reporter) PMID:24194600
- Klf14: (TS28, knock-in reporter) PMID:24194600
- Klf9: (TS28, knock-in reporter) PMID:24194600
- Klk14: (TS28, knock-in reporter) PMID:24194600
- Krit1: (TS28, knock-in reporter) PMID:24194600
- Krt14: (TS28, knock-in reporter) PMID:24194600
- Krt2: (TS28, knock-in reporter) PMID:24194600
- Krt5: (TS28, knock-in reporter) PMID:24194600
- Krtap17-1: (TS28, knock-in reporter) PMID:24194600
- Lama4: (TS28, knock-in reporter) PMID:24194600
- Lamtor1: (TS28, knock-in reporter) PMID:24194600
- Lef1: (TS28, knock-in reporter) PMID:24194600
- Loricrin: (TS28, knock-in reporter) PMID:24194600
- Loxl4: (TS28, knock-in reporter) PMID:24194600
- Lpin3: (TS28, knock-in reporter) PMID:24194600
- Lpp: (TS28, knock-in reporter) PMID:24194600
- Lrrc8a: (TS28, knock-in reporter) PMID:24194600
- Lum: (TS28, knock-in reporter) PMID:24194600
- Lypd6: (TS28, knock-in reporter) PMID:24194600
- Lypd6b: (TS28, knock-in reporter) PMID:24194600
- Map3k8: (TS28, knock-in reporter) PMID:24194600
- Marchf3: (TS28, knock-in reporter) PMID:24194600
- Mat2a: (TS28, knock-in reporter) PMID:24194600
- Mbd6: (TS28, knock-in reporter) PMID:24194600
- Mcam: (TS28, knock-in reporter) PMID:24194600
- Mettl28: (TS28, knock-in reporter) PMID:24194600
- Mex3b: (TS28, knock-in reporter) PMID:24194600
- Mfsd2a: (TS28, knock-in reporter) PMID:24194600
- Micos13: (TS28, knock-in reporter) PMID:24194600
- Mllt6: (TS28, RT-PCR) PMID:21170927
- Mmp14: (TS25, RNA in situ) PMID:9325265
- Mmp17: (TS28, knock-in reporter)
- Mpzl1: (TS28, knock-in reporter) PMID:24194600
- Mrpl47: (TS28, knock-in reporter) PMID:24194600
- N4bp3: (TS28, knock-in reporter) PMID:24194600
- Nampt: (TS28, knock-in reporter) PMID:24194600
- Nck1: (TS28, knock-in reporter) PMID:24194600
- Ncoa1: (TS28, knock-in reporter) PMID:24194600
- Ncoa5: (TS28, knock-in reporter) PMID:24194600
- Ncoa7: (TS28, knock-in reporter) PMID:24194600
- Ndrg1: (TS28, knock-in reporter) PMID:24194600
- Ndufs1: (TS28, knock-in reporter) PMID:24194600
- Nfil3 (nuclear factor, interleukin 3, regulated): (TS28, knock-in reporter) PMID:24194600
- Nhsl1: (TS28, knock-in reporter) PMID:24194600
- Nin: (TS28, knock-in reporter) PMID:24194600
- Notch3: (TS28, knock-in reporter) PMID:24194600
- Nub1: (TS28, knock-in reporter) PMID:24194600
- Nudt14: (TS28, knock-in reporter) PMID:24194600
- Nutf2: (TS28, knock-in reporter) PMID:24194600
- Nxn: (TS28, knock-in reporter) PMID:24194600
- P3h1: (TS28, knock-in reporter) PMID:24194600
- P4hb: (TS28, knock-in reporter) PMID:24194600
- Papln: (TS28, knock-in reporter) PMID:24194600
- Parp11: (TS28, knock-in reporter) PMID:24194600
- Pcdh18: (TS28, knock-in reporter) PMID:24194600
- Pcgf2: (TS28, knock-in reporter) PMID:24194600
- Pcp4l1: (TS28, knock-in reporter) PMID:24194600
- Pde1b (phosphodiesterase 1B, Ca2+-calmodulin dependent): (TS28, knock-in reporter)
- Pdk1: (TS28, knock-in reporter) PMID:24194600
- Peli1: (TS28, knock-in reporter) PMID:24194600
- Penk: (TS28, knock-in reporter) PMID:24194600
- Pgr: (TS27, RT-PCR) PMID:17574608
- Phc3: (TS28, knock-in reporter) PMID:24194600
- Phpt1 (phosphohistidine phosphatase 1): (TS28, knock-in reporter) PMID:24194600
- Pi4ka: (TS28, knock-in reporter) PMID:24194600
- Pigm: (TS28, knock-in reporter) PMID:24194600
- Plat: (TS28, knock-in reporter) PMID:24194600
- Plcb4: (TS28, knock-in reporter) PMID:24194600
- Plin4: (TS28, knock-in reporter) PMID:24194600
- Plpp6: (TS28, knock-in reporter) PMID:24194600
- Popdc1: (TS28, knock-in reporter) PMID:24194600
- Pou2f3: (TS28, knock-in reporter) PMID:24194600
- Ppp4r2: (TS28, knock-in reporter) PMID:24194600
- Prelp: (TS28, knock-in reporter) PMID:24194600
- Prkab1: (TS28, knock-in reporter) PMID:24194600
- Prkcq: (TS28, knock-in reporter) PMID:24194600
- Prpf18: (TS28, knock-in reporter) PMID:24194600
- Prr15l: (TS28, knock-in reporter) PMID:24194600
- Prune1: (TS28, knock-in reporter) PMID:24194600
- Psen1 (presenilin 1): (TS28, knock-in reporter) PMID:24194600
- Psme1: (TS28, knock-in reporter) PMID:24194600
- Psmf1 (proteasome (prosome, macropain) inhibitor subunit 1): (TS28, knock-in reporter) PMID:24194600
- Ptger2: (TS28, knock-in reporter) PMID:24194600
- Ptpn14: (TS28, knock-in reporter) PMID:24194600
- Ptprs: (TS28, knock-in reporter) PMID:24194600
- Pum2: (TS28, knock-in reporter) PMID:24194600
- Pygo2: (TS28, knock-in reporter) PMID:24194600
- R3hdm1: (TS28, knock-in reporter) PMID:24194600
- Rabl2: (TS28, knock-in reporter) PMID:24194600
- Rabl6: (TS28, knock-in reporter) PMID:24194600
- Ranbp2: (TS28, knock-in reporter) PMID:24194600
- Rasd1: (TS28, knock-in reporter) PMID:24194600
- Retsat: (TS28, knock-in reporter) PMID:24194600
- Rgcc (regulator of cell cycle): (TS28, knock-in reporter) PMID:24194600
- Rilpl1 (Rab interacting lysosomal protein-like 1): (TS28, knock-in reporter) PMID:24194600
- Riok2: (TS28, knock-in reporter) PMID:24194600
- Rmp64: (TS28, knock-in reporter) PMID:24194600
- Rnf10: (TS28, knock-in reporter) PMID:24194600
- Rnf121: (TS28, knock-in reporter) PMID:24194600
- Rnf186: (TS28, knock-in reporter) PMID:24194600
- Rnf225 (ring finger protein 225): (TS28, knock-in reporter) PMID:24194600
- Rnf31 (ring finger protein 31): (TS28, knock-in reporter) PMID:24194600
- Rp9: (TS28, knock-in reporter) PMID:24194600
- Rspo1: (TS28, knock-in reporter) PMID:24194600
- Rufy3: (TS28, knock-in reporter) PMID:24194600
- S100a6: (TS28, knock-in reporter) PMID:24194600
- Sacm1l: (TS28, knock-in reporter) PMID:24194600
- Samd9l: (TS28, knock-in reporter) PMID:24194600
- Sdhb (succinate dehydrogenase complex, subunit B, iron sulfur (Ip)): (TS28, knock-in reporter) PMID:24194600
- Septin5 (septin 5): (TS28, knock-in reporter) PMID:24194600
- Sgpl1: (TS28, knock-in reporter) PMID:24194600
- Sik1: (TS28, knock-in reporter) PMID:24194600
- Slc20a2: (TS28, knock-in reporter) PMID:24194600
- Slc25a25: (TS28, knock-in reporter) PMID:24194600
- Slc35b4: (TS28, knock-in reporter) PMID:24194600
- Slc39a7: (TS28, knock-in reporter) PMID:24194600
- Slc41a1: (TS28, knock-in reporter) PMID:24194600
- Slc45a3: (TS28, knock-in reporter) PMID:24194600
- Smarcd2: (TS28, knock-in reporter) PMID:24194600
- Snai2: (TS28, knock-in reporter) PMID:24194600
- Snph: (TS28, knock-in reporter) PMID:24194600
- Snx22: (TS28, knock-in reporter) PMID:24194600
- Snx27: (TS28, knock-in reporter) PMID:24194600
- Socs1: (TS28, knock-in reporter) PMID:24194600
- Sostdc1: (TS28, knock-in reporter) PMID:24194600
- Spast: (TS28, knock-in reporter) PMID:24194600
- Spata2: (TS28, knock-in reporter) PMID:24194600
- Spata6: (TS28, knock-in reporter) PMID:24194600
- Spink2: (TS28, knock-in reporter) PMID:24194600
- Ssbp2: (TS28, knock-in reporter) PMID:24194600
- St14: (TS28, knock-in reporter) PMID:24194600
- Strn4: (TS28, knock-in reporter) PMID:24194600
- Sugt1: (TS28, knock-in reporter) PMID:24194600
- Sumf1: (TS28, knock-in reporter) PMID:24194600
- Sumo1: (TS28, knock-in reporter) PMID:24194600
- Syne3: (TS28, knock-in reporter) PMID:24194600
- Synm: (TS28, knock-in reporter) PMID:24194600
- Taf8 (TATA-box binding protein associated factor 8): (TS28, knock-in reporter) PMID:24194600
- Tbx2: (TS26, RNA in situ) PMID:22223620
- Tbx3: (TS26, RNA in situ) PMID:22223620
- Tbx4: (TS26, RNA in situ) PMID:22223620
- Tbx5: (TS26, RNA in situ) PMID:22223620
- Tdo2: (TS28, knock-in reporter) PMID:24194600
- Tent4a: (TS28, knock-in reporter) PMID:24194600
- Tgm3: (TS28, knock-in reporter) PMID:24194600
- Thbd: (TS28, knock-in reporter) PMID:24194600
- Timp2: (TS25, RNA in situ) PMID:9325265
- Tiparp: (TS28, knock-in reporter) PMID:24194600
- Tm4sf4: (TS28, knock-in reporter) PMID:24194600
- Tmed10: (TS28, knock-in reporter) PMID:24194600
- Tmem106b (transmembrane protein 106B): (TS28, knock-in reporter) PMID:24194600
- Tmem119: (TS28, knock-in reporter) PMID:24194600
- Tmem184b (transmembrane protein 184b): (TS28, knock-in reporter) PMID:24194600
- Tmem237: (TS28, knock-in reporter) PMID:24194600
- Tmem248: (TS28, knock-in reporter) PMID:24194600
- Tmtc4: (TS28, knock-in reporter) PMID:24194600
- Tmub2: (TS28, knock-in reporter) PMID:24194600
- Tnfrsf17 (tumor necrosis factor receptor superfamily, member 17): (TS28, knock-in reporter) PMID:24194600
- Tomm6 (translocase of outer mitochondrial membrane 6): (TS28, knock-in reporter) PMID:24194600
- Trpc6: (TS28, knock-in reporter) PMID:24194600
- Tst: (TS28, knock-in reporter) PMID:24194600
- Twist2: (TS28, knock-in reporter) PMID:24194600
- Txndc5: (TS28, knock-in reporter) PMID:24194600
- Tyms: (TS28, knock-in reporter) PMID:24194600
- Ube2e2: (TS28, knock-in reporter) PMID:24194600
- Ube2j1: (TS28, knock-in reporter) PMID:24194600
- Ube3c: (TS28, knock-in reporter) PMID:24194600
- Ubr2: (TS28, knock-in reporter) PMID:24194600
- Ubxn2a: (TS28, knock-in reporter) PMID:24194600
- Unc13b: (TS28, knock-in reporter) PMID:24194600
- Unc45a: (TS28, knock-in reporter) PMID:24194600
- Vps13c: (TS28, knock-in reporter) PMID:24194600
- Vps39: (TS28, knock-in reporter) PMID:24194600
- Vti1a: (TS28, knock-in reporter) PMID:24194600
- Vwa1: (TS28, knock-in reporter) PMID:24194600
- Wnt11: (TS28, knock-in reporter) PMID:24194600
- Wnt5b: (TS28, knock-in reporter) PMID:24194600
- Wtip: (TS28, knock-in reporter) PMID:24194600
- Ypel3: (TS28, knock-in reporter) PMID:24194600
- Zhx3: (TS28, knock-in reporter) PMID:24194600
- Zzef1: (TS28, knock-in reporter) PMID:24194600

Further genes annotated to more specific terms (28):
- Acta2 (actin alpha 2, smooth muscle, aorta)
- Atp6v1f (ATPase, H+ transporting, lysosomal V1 subunit F)
- Cma1 (chymase 1, mast cell)
- Col1a1 (collagen, type I, alpha 1)
- Ctnnb1 (catenin beta 1)
- Cxcl14 (C-X-C motif chemokine ligand 14)
- Dgkk (diacylglycerol kinase kappa)
- Dsc3 (desmocollin 3)
- Esr1 (estrogen receptor 1 (alpha))
- Fkbp4 (FK506 binding protein 4)
- Gja1 (gap junction protein, alpha 1)
- Kctd13 (potassium channel tetramerisation domain containing 13)
- Kdr (kinase insert domain protein receptor)
- Krt10 (keratin 10)
- Mki67 (antigen identified by monoclonal antibody Ki 67)
- Mybpc1 (myosin binding protein C, slow-type)
- Ppard (peroxisome proliferator activator receptor delta)
- Prkd2 (protein kinase D2)
- Ptn (pleiotrophin)
- Shox2 (SHOX homeobox 2)
- Sox9 (SRY (sex determining region Y)-box 9)
- Srd5a2 (steroid 5 alpha-reductase 2)
- Tcf7l1 (transcription factor 7 like 1 (T cell specific, HMG box))
- Tcf7l2 (transcription factor 7 like 2, T cell specific, HMG box)
- Tfap2c (transcription factor AP-2, gamma)
- Tpsb2 (tryptase beta 2)
- Trmt1l (tRNA methyltransferase 1 like)
- Wnt9b (WNT family member 9B)

Structure: penis
The penis (TS:25-TS:28) is comprised of glans penis (distally), penile body (proximally) and surrounded by the prepuce. The penis contains within it, erectile tissues (corpora cavernosa glandis, urethra and MUMP corpus cavernosum), cartilage (hyaline cartilage of os penis and MUMP cartilage), bone tissue (bone of os penis), nerves, vasculature and lamina propria (connective tissue) and is surrounded by skin. The penis is mobile. The penis also contains within it the penile urethra, located along the length of the penis and the urethral seam, located underneath the ventral midline skin of the penis. The glans penis is positioned at a right angle bend to the penile body, following the bend of the urethra. Derived from the genital tubercle of male.
Identifier: EMAPA:18682
Parent terms: is a male reproductive gland or organ; part of male reproductive system; part of male external genitalia
Child terms with annotated genes: glans penis (17); prepuce of male (31); penile body (1); penile urethra (5); penis epithelium (6); penis skin (5)
